alpha-1,3-mannosylglycoprotein 4-beta-N-acetylglucosaminyltransferase activity (GO:0008454)
Homo sapiens, miEAA, GO Annotations indirect mature

microRNAs (43):
hsa-miR-496, hsa-miR-5582-5p, hsa-miR-410-3p, hsa-miR-3614-3p, hsa-miR-300, hsa-miR-564, hsa-miR-5011-5p, hsa-miR-4789-3p, hsa-miR-4801, hsa-miR-5584-5p, hsa-miR-3622a-5p, hsa-miR-1305, hsa-miR-197-5p, hsa-miR-377-3p, hsa-miR-484, hsa-miR-409-3p, hsa-miR-335-5p, hsa-let-7a-3p, hsa-miR-376a-2-5p, hsa-miR-656-3p, hsa-let-7b-3p, hsa-miR-4731-3p, hsa-miR-376a-5p, hsa-miR-607, hsa-let-7f-1-3p,
hsa-miR-4423-3p, hsa-miR-4719, hsa-miR-4797-5p, hsa-miR-3924, hsa-miR-4666a-3p, hsa-miR-4789-5p, hsa-miR-3132, hsa-miR-4666a-5p, hsa-miR-381-3p, hsa-miR-1287-3p, hsa-miR-21-5p, hsa-miR-1277-5p, hsa-miR-8485, hsa-miR-190a-3p, hsa-miR-16-5p, hsa-miR-98-3p, hsa-miR-222-3p, hsa-miR-335-3p
